protein localization to Golgi membrane (GO:1903292)
Drosophila melanogaster, FlyEnrichr library GO Biological Process GeneRIF Predicted zscore

Set type: genes predicted for the term from their co-expression with genes already linked to it

Genes (83):
- AGO2 (Argonaute 2)
- Akap200 (A kinase anchor protein 200)
- Akt (Akt kinase)
- aop (anterior open)
- Arf1 (ADP ribosylation factor 1)
- aux (auxilin)
- blanks (blanks)
- Cdc42 (Cell division cycle 42)
- CG3251 (uncharacterized protein)
- chic (chickadee)
- cindr (CIN85 and CD2AP related)
- cpa (capping protein alpha)
- cpb (capping protein beta)
- Cul4 (Cullin 4)
- CycY (Cyclin Y)
- Cyfip (Cytoplasmic FMR1 interacting protein)
- Dark (Death-associated APAF1-related killer)
- dos (daughter of sevenless)
- Dp1 (Dodeca-satellite-binding protein 1)
- drk (downstream of receptor kinase)
- E2f1 (E2F transcription factor 1)
- Eb1 (Eb1)
- egr (eiger)
- emb (embargoed)
- ena (enabled)
- gammaCOP (Coat Protein (coatomer) gamma)
- Ge-1 (Ge-1)
- GM130 (Golgi matrix protein 130 kD)
- Gp93 (Glycoprotein 93)
- hep (hemipterous)
- Hipk (Homeodomain interacting protein kinase)
- Iswi (Imitation SWI)
- kibra (kibra)
- Klp61F (Kinesin-like protein at 61F)
- koi (klaroid)
- kto (kohtalo)
- kuz (kuzbanian)
- loco (locomotion defects)
- Manf (Mesencephalic astrocyte-derived neurotrophic factor)
- Map205 (Microtubule-associated protein 205)
- MAPk-Ak2 (MAP kinase activated protein-kinase-2)
- Moe (Moesin)
- mop (myopic)
- ncd (non-claret disjunctional)
- Nsun2 (NOP2-Sun domain family, member 2)
- Pabp2 (Pabp2)
- Pak3 (Pak3)
- Pat1 (Protein interacting with APP tail-1)
- Patj (patj)
- Pi3K92E (Phosphatidylinositol 3-kinase 92E)
- Pngl (PNGase-like)
- pnr (pannier)
- pnt (pointed)
- Pp1-87B (Protein phosphatase 1 at 87B)
- PPO3 (Prophenoloxidase 3)
- Rab35 (Rab35)
- Rac1 (Rac1)
- Rala (Ras-like protein A)
- raw (raw)
- RhoGAP18B (Rho GTPase activating protein at 18B)
- Rip11 (Rab11 interacting protein)
- robo1 (roundabout 1)
- RtGEF (Rho-type guanine nucleotide exchange factor)
- scaf (scarface)
- scf (supercoiling factor)
- scny (scrawny)
- scra (scraps)
- Sec6 (Secretory 6)
- SMC1 (Structural maintenance of chromosomes 1)
- spi (spitz)
- sqh (spaghetti squash)
- Src42A (Src oncogene at 42A)
- Stam (Signal transducing adaptor molecule)
- step (steppke)
- Strica (Ser/Thr-rich caspase)
- Tbce (Tubulin-binding cofactor E)
- Tis11 (Tis11 zinc finger protein)
- trr (trithorax-related)
- tsh (teashirt)
- ush (u-shaped)
- Vang (Van Gogh)
- yki (yorkie)
- zfh1 (Zn finger homeodomain 1)
